Gene list: regulation of cell proliferation (GO:0042127)
Species: Drosophila melanogaster
Database: FlyEnrichr library GO Biological Process GeneRIF Predicted zscore
Set type: genes predicted for the term from their co-expression with genes already linked to it

Genes (31):
- InR (Insulin-like receptor)
- sd (scalloped)
- fra (frazzled)
- wor (worniu)
- fj (four-jointed)
- pod1 (pod1 coronin)
- dpn (deadpan)
- grh (grainy head)
- fs(1)h (female sterile (1) homeotic)
- CtBP (C-terminal Binding Protein)
- zip (zipper)
- Cap-D2 (CAP-D2 condensin subunit)
- klu (klumpfuss)
- DCP2 (Decapping protein 2)
- N (Notch)
- Wnt5 (Wnt oncogene analog 5)
- sdk (sidekick)
- tara (taranis)
- Lam (Lamin)
- tsh (teashirt)
- Atac2 (Ada2a-containing complex component 2)
- Psi (P-element somatic inhibitor)
- Acn (Acinus)
- Ino80 (INO80 complex subunit)
- pzg (putzig)
- rod (rough deal)
- jing (jing)
- ft (fat)
- Tollo (tollo)
- spdo (sanpodo)
- Spc105R (Spc105-related)
